Organism: Saccharomyces cerevisiae
Source: YeastEnrichr library GO Cellular Component 2018
Set type: genes annotated to a Gene Ontology cellular component

Genes (20):
MED4, SRB5, MED11, SIN4, SRB2, RGR1, SOH1, GAL11, SRB4, PGD1, CSE2, MED1, MED8, ROX3, MED7, NUT2, SRB6, MED6, MED2, SRB7

Gene list: core mediator complex (GO:0070847)
